autosomal recessive Robinow syndrome
Xenopus laevis, Alliance of Genome Resources disease annotations

A Robinow syndrome characterized by autosomal recessive inheritance of severe skeletal dysplasia characterized by dysmorphic facial features, including frontal bossing, hypertelorism, and broad nose, short-limbed dwarfism, vertebral segmentation, and genital hypoplasia that has material basis in homozygous or compound heterozygous mutations in the ROR2 gene on chromosome 9q22.

Identifier: DOID:0060764
Synonyms: costovertebral segmentation defect-mesomelia syndrome; COSTOVERTEBRAL SEGMENTATION DEFECT WITH MESOMELIA; RRS
Parent terms: is a autosomal recessive disease; is a Robinow syndrome; is a Maxillofacial Abnormalities
Evidence codes: IEA electronic annotation

Associated genes (2):
- ror2.S (receptor tyrosine kinase like orphan receptor 2 S homeolog): implicated via orthology, IEA based on ROR2 (Hsa)
- ror2.L (receptor tyrosine kinase like orphan receptor 2 L homeolog): implicated via orthology, IEA based on ROR2 (Hsa)
